midbrain development
Xenopus laevis, Gene Ontology annotations

The process whose specific outcome is the progression of the midbrain over time, from its formation to the mature structure. The midbrain is the middle division of the three primary divisions of the developing chordate brain or the corresponding part of the adult brain (in vertebrates, includes a ventral part containing the cerebral peduncles and a dorsal tectum containing the corpora quadrigemina and that surrounds the aqueduct of Sylvius connecting the third and fourth ventricles).

Identifier: GO:0030901
Synonyms: mesencephalon development
Parent terms: is a animal gross anatomical part developmental process; part of brain development
Child terms with annotated genes: substantia nigra development (1); corpora quadrigemina development (1)
Aspect: biological process
Evidence codes: IEA electronic annotation; IMP mutant phenotype; ISS sequence or structural similarity

Genes annotated directly (3):
- foxb1.S (forkhead box B1 S homeolog): acts upstream of or within, ISS
- lrp6.L (LDL receptor related protein 6 L homeolog): acts upstream of or within, IEA
- polr3e.L (polymerase (RNA) III (DNA directed) polypeptide E (80kD) L homeolog): acts upstream of or within, IMP PMID:33819264

Further genes annotated to more specific terms (1):
fgf9.S
